Organism: Homo sapiens
Source: miEAA, NPInter mature

microRNAs (83):
- hsa-miR-370-3p
- hsa-miR-3065-3p
- hsa-miR-650
- hsa-miR-30c-1-3p
- hsa-miR-339-3p
- hsa-miR-3194-5p
- hsa-miR-940
- hsa-miR-544b
- hsa-miR-302a-3p
- hsa-miR-17-3p
- hsa-miR-4252
- hsa-miR-187-3p
- hsa-miR-2113
- hsa-miR-1292-5p
- hsa-miR-15a-3p
- hsa-miR-16-1-3p
- hsa-miR-196b-3p
- hsa-miR-485-3p
- hsa-miR-19b-2-5p
- hsa-miR-6884-5p
- hsa-miR-3138
- hsa-miR-526b-3p
- hsa-miR-143-3p
- hsa-miR-34b-3p
- hsa-miR-342-3p
- hsa-miR-133b
- hsa-miR-1972
- hsa-miR-521
- hsa-miR-3154
- hsa-miR-4326
- hsa-miR-610
- hsa-miR-19b-1-5p
- hsa-miR-92a-2-5p
- hsa-miR-1207-3p
- hsa-miR-635
- hsa-miR-30b-3p
- hsa-miR-216a-3p
- hsa-miR-509-3p
- hsa-miR-3126-3p
- hsa-miR-15b-3p
- hsa-miR-4302
- hsa-miR-133a-3p
- hsa-miR-1914-3p
- hsa-miR-511-5p
- hsa-miR-1183
- hsa-miR-601
- hsa-miR-1205
- hsa-miR-1238-3p
- hsa-miR-331-3p
- hsa-miR-424-3p
- hsa-miR-30e-3p
- hsa-miR-205-3p
- hsa-miR-150-3p
- hsa-miR-30d-3p
- hsa-miR-509-3-5p
- hsa-miR-106b-3p
- hsa-miR-575
- hsa-miR-658
- hsa-miR-497-3p
- hsa-miR-377-3p
- hsa-miR-1911-3p
- hsa-miR-648
- hsa-miR-7-2-3p
- hsa-miR-197-3p
- hsa-miR-1324
- hsa-miR-663b
- hsa-miR-196a-3p
- hsa-miR-4280
- hsa-miR-140-3p
- hsa-miR-1321
- hsa-miR-122-3p
- hsa-miR-193b-3p
- hsa-miR-2115-3p
- hsa-miR-9-3p
- hsa-miR-195-3p
- hsa-miR-30a-3p
- hsa-miR-571
- hsa-miR-449c-3p
- hsa-miR-296-3p
- hsa-miR-188-3p
- hsa-miR-3192-5p
- hsa-miR-505-3p
- hsa-miR-6838-5p

microRNA set: ACTR1A
